PMC9008739-fonc-12-717926.nxml--TP53 TP53
Homo sapiens, Enrichr library Rummagene transcription factors

Study: PMC9008739
Set type: gene sets mined from supplementary tables of open-access papers
Resource: https://rummagene.com/

Genes (16):
SERPINB1 HIF1A DHX9 CDC37 RHOA TNFRSF1A CTSB CAMP IRAK1 MYD88 IRGM PANX1 MAP3K7 NEK7 AOAH NAIP
